# MPP+

Organism: Homo sapiens
Source: Probes & Drugs

Targets (7):
- SLC18A2 (solute carrier family 18 member A2): biochemical pActivity 4.04
- SLC22A1 (solute carrier family 22 member 1): cellular pActivity 4.91
- SLC22A2 (solute carrier family 22 member 2): cellular pActivity 5.62
- SLC22A3 (solute carrier family 22 member 3): cellular pActivity 4.27
- SLC6A2 (solute carrier family 6 member 2): biochemical pActivity 6.29
- SLC6A3 (solute carrier family 6 member 3): biochemical pActivity 6.4
- SLC6A4 (solute carrier family 6 member 4): cellular pActivity 4.32
